Gene-disease associations from all sources, text mining included, DisGeNET
Organism: Homo sapiens

Chronic hepatitis C genotype 4a: IFNA2
Chronic hepatitis E: IL2, TNF, CDR3, NCKIPSD, AHI1
Chronic hepatitis due to cryptosporidium infection: CIITA, RFX5, RFXAP, RFXANK, IL21R
Chronic hypercapnic respiratory failure: COPD
Chronic hyperplastic candidiasis: TNC
Chronic hyperplastic eosinophilic sinusitis: LTC4S, SERPINE1
Chronic hypokalemia: KCNE1
Chronic idiopathic constipation: GUCY2C, NPR3, GUCA2B, CLCN2, LGALS14
Chronic idiopathic thrombocytopenic purpura: MPL, TP53
Chronic interstitial lung disease: ABCA3, SFTPC, SMUG1
Chronic intestinal failure: GCG, IGF1, FGF19
Chronic intractable pain: ZNF35
Chronic iron deficiency anaemia: HAMP, TMPRSS6
Chronic iron overload: APOE, CDA, DECR1, REN, TIMP3
Chronic irritative conjunctivitis: PLG, TP63
Chronic kidney disease due to hypertension: AGT, CHGA, ACE, HIF1A, ARHGEF11
Chronic lactic acidosis: ATP5F1D, BCS1L, PDHA1, PMPCA
Chronic lymphocytic leukaemia stage 3: FANCB, NOTCH1
Chronic lymphocytic leukaemia transformation: LRP4
Chronic lymphocytic meningitis: CIITA, RFX5, RFXAP, RFXANK
Chronic lymphoproliferative disease NOS: ITGAL, S100A1, S100B
Chronic malaria: IL10
Chronic mastitis: IL6, TNF
Chronic maxillary sinusitis: PDPN
Chronic mesangial proliferative glomerulonephritis: CX3CR1, CX3CL1
Chronic mesenteric ischemia: SMN1, SMN2
Chronic metabolic disorder: PPARG, RENBP
Chronic mucus hypersecretion: GC, CCL20, FZD8
Chronic myelogenous leukemia, BCR/ABL positive: ABL1, BCR, VWFP1, MIR424
Chronic myeloid leukemia in lymphoid blast crisis: FLT3
Chronic myeloid leukemia in remission: NPM1
Chronic myelopathy: ATF7IP
Chronic myocarditis: IFNA1, IFNA13, IL1B, IL22
Chronic nasal congestion: BTK
Chronic nephritic syndrome: IGAN1
Chronic nephritis: HNP1
Chronic neutrophilia: CSF3R, MIP
Chronic non-spherocytic hemolytic anemia: G6PD, GPI
Chronic nonspecific lung disease: AHR
Chronic obstructive asthma (with obstructive pulmonary disease): MSRA, AGER, MOK, S100A9
